Organism: Homo sapiens
Source: Harmonizome dataset COMPARTMENTS Text-mining Protein Localization Evidence Scores
Set type: cellular component
Association: protein-cellular component associations from automated text-mining of biomedical literature
Measurement: association by text-mining

Genes (404):
TAC1 NPS TH CALCA MARCHF7 GAD2 CHAT PVALB SLC17A6 SLC17A7 NPY SST CALB1 ACHE SYP CNR1 VIP CALB2 TACR1 CCK DBH PDYN TRPV1 SLC18A3 NTS
CRH OPRM1 BCHE SLC6A1 KNG1 PNMT GAL SLC32A1 NGF SLC17A8 GNRH1 TRH POMC GAD1 BDNF SYN1 HTR1A GABBR1 AVP CHRNA4 SLC6A4 GPHN COMT GRIA1 HRH3
TPH1 GRIA4 P2RX3 HTR3A BSN BCS1L HCRT TRPA1 GRM7 GRIK1 GRM2 CARTPT GAP43 EHMT1 SDF4 GRM1 GDNF TACR2 TRPM8 ABAT REN GJD2 RCVRN TRPC7 DNAH8
TACR3 HCN1 SLC18A2 MGAM SLC6A2 DRD2 NGFR GRM5 CDK20 OXT FOS SLC1A2 KCNA2 INS MME HTR1D HTR1B TAP1 SYT1 HRH1 GDF5 CRHR1 ACE KCNA1 KCNA6
HCN2 ADCY2 NTF3 GLS GRIN2A ADA GLS2 GRP RELN VAPA CALM3 CALM2 CALM1 MAOB MAOA NCS1 VAMP1 SYT2 GYPE HCN4 GRIN2B PRL GUCY2C FAT1 UNC13A
NPR1 DDC NAPEPLD PSENEN GHRH DNAJC5 ENO2 PNOC SNAP23 SCG2 NT5E ADORA1 PPP1R1B NRTN HTR1F NCAM1 STX1A FAAH ADM PYY AANAT ADRA2C CA4 ADRA2A SLC24A1
GRM6 NAT2 GFAP NDUFB11 PRSS12 SLC30A3 PENK TPH2 OPRK1 SLC1A6 GRM4 PRNP KARS1 VEZF1 NSF UCN IARS1 ALB LEP NTF4 HCRTR1 SCN8A EIF4G2 ASIC2 CAMK2G
TECTA HDC FUT4 TRPV2 MSLNL GCG OXTR NPPA PORCN CACNA1A BAG2 SYNPR NLGN1 GOT1 SLC1A7 BAG1 ADCYAP1 PRLH VAMP2 GNAT3 NLGN2 UNC13B CHRM2 GAST SCN3A
GLUL RBFOX3 MAPT KCNC1 MAP1B DECR1 ACP3 CA13 ACLY SLC8A1 CSAD HTR5A KCNA4 GRM8 OPRL1 BASP1 GHRL MSTO1 RAB3A GOT2 CYP46A1 FBXO17 CHGA EFNB3 CTXN1
PSEN1 HS3ST2 SARS1 ADRA1B KRT79 SCN10A RPIA PPP1R9B GALP AGRN EPHB3 RAMP1 ADGRL2 SLC4A8 BTBD3 YME1L1 SPAST ABHD12 MAP2 KCNC2 SOD2 MRGPRX2 PLA2G1B DTNA SCG5
IGSF8 CPLX4 ZSWIM2 ADAMTSL3 CTBP2 CALCRL SLC8A2 TAC3 STX1B P2RX7 ESR1 ADRA1A ACSS2 PDE5A CTNS STOML1 ADORA2A VIPR2 UTS2 DGKD SSR3 PPP1R12A TXLNB VGF MUSK
CAPNS1 HCN3 ASIC3 TRIM37 CPLX1 KCNA7 SDC3 SERF1A SERF1B CIRSR ADAMTSL1 GFRA3 ANK2 EDNRA CRHR2 PAK3 ST8SIA2 ANK3 PPFIA3 CDH2 SNAP91 MGLL SNPH SLC22A3 NPBWR2
ENTPD1 DLG3 TRPV3 ARR3 SH3GL2 GRIA3 CACNA1B STXBP1 SYBU OPN4 SYT13 NAT1 CACNA1F IQSEC3 HLA-DOB TOE1 TRPM1 EPHA4 ABHD6 GLRA3 POU4F1 RICTOR GLB1 IGF1 PPFIA1
PPY PTX4 SCGN ENTPD2 KCNQ4 FEV RIMS1 GRIN1 LHX2 ENPP2 IQSEC1 CABP1 CPLX3 UNC13C NETO1 ATOH7 SYT12 OPLAH SLC24A4 SLC24A3 IQSEC2 SYT9 SYT5 SYT11 RGS11
KCNQ5 ANO2 ROBO3 ALDH1L1 MYLK DOK7 ASMT DPEP1 STX4 RGS7 CPSF4 GFPT1 DNM1 SHANK1 GJA8 RAPSN NKX2-1 PRKAR2B SYT3 CNTF SCN4A ATP2B1 PANX1 RHOD GJC1
ANO1 DAG1 NR0B1 CAMP HOMER1 PYGB PYGL PYGM OLIG2 PTPRB PTN GRIA2 GALR3 SPX PDSS1 SAG RHO PNPLA6 FGF2 TNC NOS1 MYBPC1 THY1 TPRG1L DNAJB1
MBP NFASC GPR162 GALR1

Set: neuron projection terminus
The specialized, terminal region of a neuron projection such as an axon or a dendrite. (Gene Ontology, GO_0044306)
